GO Biological Process Annotations 2023
Organism: Homo sapiens
Source: Harmonizome
curated annotations of genes with biological processes

## regulation of tight junction disassembly
Genes: TGFB3, TGFBR1

## protein-pyridoxal-5-phosphate linkage
The formation of a linkage between a protein amino acid and pyridoxal-5-phosphate. (Gene Ontology, GO_0018352)
Genes: CTH, GAD1

## membrane raft polarization
The clustering and aggregation of membrane rafts at a single cellular pole during activation of particular cell types, such as lymphocytes. (Gene Ontology, GO_0001766)
Genes: CD2, MAL

## aortic valve formation
Genes: CDH11, RHOA

## regulation of Fas signaling pathway
Any process that modulates the frequency, rate or extent of Fas signaling pathway. (Gene Ontology, GO_1902044)
Genes: SMAD5, SP100, TMBIM1, ZDHHC7

## citrulline biosynthetic process
The chemical reactions and pathways resulting in the formation of citrulline, N5-carbamoyl-L-ornithine, an alpha amino acid not found in proteins. (Gene Ontology, GO_0019240)
Genes: ALDH18A1, CAD, CPS1, OTC

## physiological cardiac muscle hypertrophy
Genes: PDLIM5, SORBS2

## regulation of muscle hyperplasia
Any process that modulates the frequency, rate or extent of muscle hyperplasia. (Gene Ontology, GO_0014738)
Genes: NOS3

## CD8-positive, alpha-beta T cell activation
The change in morphology and behavior of a CD8-positive, alpha-beta T cell resulting from exposure to a mitogen, cytokine, chemokine, cellular ligand, or an antigen for which it is specific. (Gene Ontology, GO_0036037)
Genes: CLEC4A, HLA-A, HLA-E, TNFSF8

## protein deamination
The removal of an amino group from a protein amino acid. (Gene Ontology, GO_0018277)
Genes: LOXL1, TGM2

## distal tubule development
The process whose specific outcome is the progression of the distal tubule over time, from its formation to the mature structure. In mammals, the distal tubule is a nephron tubule that begins at the macula densa and extends to the connecting tubule. (Gene Ontology, GO_0072017)
Genes: KLHL3, PKD2, TFAP2B, WNK4

## tRNA N2-guanine methylation
Genes: THUMPD3, TRMT1, TRMT112, TRMT1L

## mesonephric tubule morphogenesis
The process in which the anatomical structures of a mesonephric tubule are generated and organized. A mesonephric tubule is an epithelial tube that is part of the mesonephros. (Gene Ontology, GO_0072171)
Genes: GPC3, OXSR1, SIX1, WNT11

## response to azide
Any process that results in a change in state or activity of a cell or an organism (in terms of movement, secretion, enzyme production, gene expression, etc.) as a result of an azide stimulus. (Gene Ontology, GO_0097184)
Genes: AOC1

## positive regulation of cell cycle checkpoint
Any process that activates or increases the frequency, rate or extent of cell cycle checkpoint. (Gene Ontology, GO_1901978)
Genes: CCAR2, TELO2, TTI1, TTI2

## nonassociative learning
A simple form of learning whereby the repeated presence of a stimulus leads to a change in the probability or strength of the response to that stimulus. There is no association of one type of stimulus with another, rather it is a generalized response to the environment. (Gene Ontology, GO_0046958)
Genes: MAPK8IP2

## corneocyte development
The process whose specific outcome is the progression of the corneocyte over time, from its formation to the mature structure. A corneocyte is the last stage of development of a keratinocyte where the keratinocyte flattens, loses its nucleus and eventually delaminates from the epidermis. (Gene Ontology, GO_0003335)
Genes: ABCA12, CDSN

## positive regulation of protein folding
Genes: GRN, POFUT2

## negative regulation of sterol transport
Any process that stops, prevents, or reduces the frequency, rate or extent of the directed movement of sterols into, out of or within a cell, or between cells, by means of some agent such as a transporter or pore. (Gene Ontology, GO_0032372)
Genes: APOA2, APOC1, APOC2, NFKB1

## modification of dendritic spine
Genes: ARHGAP44, SYNPO

## lactone biosynthetic process
Genes: RGN

## cortisol secretion
The regulated release of cortisol, a steroid hormone that in humans is the major circulating hormone of the cortex, or outer layer, of the adrenal gland. (Gene Ontology, GO_0043400)
Genes: GHRL

## MDA-5 signaling pathway
Any series of molecular signals generated as a consequence of the cytoplasmic pattern recognition receptor (PRR) MDA-5 (also known as IFIH1) binding to viral RNA. MDA-5 detects RNA synthesized during active viral replication and triggers a signaling pathway to protect the host against viral infection, for example by inducing the expression of antiviral cytokines. (Gene Ontology, GO_0039530)
Genes: IFIH1, IRF3, IRF7, OAS3

## regulation of complement activation, alternative pathway
Any process that modulates the frequency, rate or extent of the alternative pathway of complement activation. (Gene Ontology, GO_0030451)
Genes: CFH, CR1, SUSD4, VSIG4

## response to blue light
Any process that results in a change in state or activity of a cell or an organism (in terms of movement, secretion, enzyme production, gene expression, etc.) as a result of a blue light stimulus. Blue light is electromagnetic radiation with a wavelength of between 440 and 500nm. (Gene Ontology, GO_0009637)
Genes: CPT1B, DCT, OPN3, TYR

## positive regulation of macrophage fusion
Any process that activates or increases the frequency, rate or extent of macrophage fusion. (Gene Ontology, GO_0034241)
Genes: ADAM9, DCSTAMP, TREM2, TYROBP

## NK T cell differentiation
The process in which a precursor cell type acquires the specialized features of a NK T cell. (Gene Ontology, GO_0001865)
Genes: ITK, TOX, ZBTB7B

## positive regulation of somatostatin secretion
Any process that increases the rate, frequency, extent of the regulated release of somatostatin from secretory granules in the D cells of the pancreas. (Gene Ontology, GO_0090274)
Genes: FLNB

## negative regulation of peptidyl-cysteine S-nitrosylation
Any process that stops, prevents or reduces the frequency, rate or extent of peptidyl-cysteine S-nitrosylation. (Gene Ontology, GO_1902083)
Genes: ATP2B4, DMD, SNTA1

## positive regulation of t-circle formation
Genes: ERCC1, SLX1A, SLX4

